Organism: Homo sapiens
Source: ChEA3 tissue library, circulatory
Content: genes co-expressed with the factor in samples of this tissue

Co-expressed genes (300):
AC008686.1, ARK2C, MSI1, DNAJB5P1, SALL4, MARCKSL1P2, FOXD2, CSF2RA, SLITRK1, FKBP9P1, SLC4A1, AC002310.17, RPS3AP46, RP11-358L22.2, TMED4, RP11-24B13.2, FKBP1C, SCRG1, IRF2BPL, KSR2, AQP6, GRIN2A, MLLT3, RP11-111F16.2, EIF5AL1,
GCM1, RPL7P20, ACTBP8, CCNI2, SULT1A1, FAM124A, RP11-8J23.1, AC004692.5, CASKIN1, RP11-365F18.3, DNMT3A, RAPGEF4, RP11-324H7.1, DCAKD, RP11-12M9.4, C19orf67, HIVEP3, RPS13P2, ACTBP9, HNF4A, FSCN1P1, PDGFA, BTN3A2, GBP1P1, C2orf68,
NOG, RP1-190J20.2, OR7E162P, RHOXF2B, PIGM, AC083899.1, PCDHA5, MTND4P30, NCR1, RP11-354K4.1, GPR37L1, TCAM1P, PPM1N, CNOT9, ARID3A, PPP3CA, GDF11, ADH6, ANKRD36BP1, TAPBP, SLC60A2P1, KLLN, SLC25A48, TTLL2, RP11-451G4.2,
RP11-292B8.2, WDR36, ARF6, RPSAP26, NKX3-1, AC006509.7, UBTFL9, ZNF99, LRTM1, DLX6, RPS6KA6, CTD-2521M24.4, BICDL2, ABC13-47656900H15.1, SLC24A2, MIXL1, PDZD7, GPR35, COG8, CELF5, ADNP, TTC39C, YY1, HERPUD2, RP11-244N20.7,
SETP4, EEF1A1P31, LMO3, APOOL, ITPRIPL1, SLITRK2, PGBD5, PRRT2, GJD2, PAX6, KCNJ2, DCD, FAR2P1, VDAC1P8, RP11-255B23.1, DDX52, FZD5, LIN52, TBXA2R, SIX3, IQCK, UNGP1, GPX1P2, POTEI, RP5-928E24.4,
PLD5, RP11-154D6.2, SLC35F1, AC136616.1, ADD2, ZDHHC8BP, HMGN2P17, ZNF688, PLAG1, SHISA2, CTD-2369P2.10, RP13-93L13.2, CRB1, RP11-113I24.1, HTATSF1P1, MARCHF6, CTC-479C5.12, ACTBP11, SERPINB9, CBX1P1, IL5RA, ARHGEF26, RP11-730G20.2, ZC3HAV1L, PNPO,
CNDP1, PEAK3, GABBR2, TDRD12, CFAP251, RP11-209M4.1, BMS1P9, KB-1980E6.2, DMWD, BAP1, B3GNT7, AMER3, LYPD5, RNF222, ASB8, RP11-40G16.1, RP11-791G16.2, RP11-849F2.10, KCNJ3, MYO15A, ALG14, CTD-2369P2.12, JUND, KLHL35, ZNF2,
NUDT19, ELAVL3, SETP16, FAM76A, ETV6, MYO3B, CTC-512J14.7, LYPD4, AC002429.5, EIF5AP2, ACTG1P21, CDC42P3, CEPT1, RP11-613F7.1, PAK5, SLC25A51P3, AC013474.4, RAD52, CTD-2325K12.1, CTD-2060C23.1, CTD-2515H24.1, METTL2A, ARL6IP1P1, AC073055.2, ZNF285,
NPM1P11, SCGB2A2, SUMO1P2, USP12PX, AL590762.6, RP1-296G17.3, BUB1B-PAK6, OSTCP1, SETP9, KCNG4, Z97634.3, CDC42P4, CRB2, SCYL3, RPL21P121, FEM1A, AC004386.4, ZNF333, NUTF2, KHDRBS2, ZNF726, ANKS1B, PCDHB1, MIX23, RP11-428P16.3,
PAQR7, RAB6D, HOMEZ, RP11-244J10.1, RP11-492D6.3, VAX1, RPL23AP87, TAT, SLC17A8, PRRG3, ZC3HAV1, IL1RAPL1, IQCN, TTC22, CTD-2192J16.17, TBX6, LLNLF-187D8.1, RBMY2FP, PPIL6, NUTF2P2, BMS1P13, OR9Q1, RNF122, MTHFD2P1, RPL31P58,
CNEP1R1, RAB12, CFAP157, CRIPT, HMGN1P14, CTC-543D15.1, MTND6P3, SEC14L3, IGHVII-20-3, LYSMD1, AC009065.1, CAPN12, ZNF962P, LRRC4C, PAN3, NEK8, RP11-617J18.1, ACTBP2, TMEM68, CEACAM22P, GRM3, RP11-629F19.1, TBR1, ACTBP7, CIROZ,
LGI1, KLHL34, FOXI2, ARX, CHST5, AC091493.1, CTD-2290C23.2, RNF2, RIC8B, GPR157, RP5-961K14.2, MEFV, AL356289.1, CLEC4C, AC018463.4, RPL21P127, RP11-290L1.4, GGT6, SOX12, STK31, SLC25A45, RP11-15G8.1, PEDS1, ZNF280B, APOF

Transcription factor: RHOXF2 (Rhox homeobox family member 2)
